Disease: cystinuria
Species: Xenopus laevis
Database: Alliance of Genome Resources disease annotations
Description: An amino acid metabolic disorder that involves the formation of cystine stones in the kidneys, ureter, and bladder.
Identifier: DOID:9266
Synonyms: CSNU; CSNU1; CSNU3; cystinurias; SLC3A1-RELATED CONDITION
Parent terms: is a urolithiasis; is a ureteral disease; is a bladder disease; is a Renal Aminoacidurias; is a amino acid metabolic disorder
Evidence codes: IEA electronic annotation

Associated genes (3):
- slc3a1.L (solute carrier family 3 (amino acid transporter heavy chain), member 1 L homeolog): implicated via orthology, IEA based on SLC3A1 (Hsa)
- slc7a9.L (solute carrier family 7 (amino acid transporter light chain, bo,+ system), member 9 L homeolog): implicated via orthology, IEA based on SLC7A9 (Hsa)
- slc7a9.S (solute carrier family 7 (amino acid transporter light chain, bo,+ system), member 9 S homeolog): implicated via orthology, IEA based on SLC7A9 (Hsa)
